# isoproterenol

Organism: Homo sapiens
Source: DSigDB
Evidence: text mining of abstracts

Genes named with it (127):
- TLR4 (toll like receptor 4): PMID 20347092, 24432369, 23122726, 24842192, 24842192
- ADRB1 (adrenoceptor beta 1): PMID 21961942, 22593095, 23373597, 19037712, 24504055
- ITLN1 (intelectin 1): PMID 22777069, 21204255, 23099354, 23954792, 23977191, 24508799
- CYCS (cytochrome c, somatic): PMID 23698774, 21237146, 20591436, 21320349, 23660955, 23711498
- TNF (tumor necrosis factor): PMID 19940073, 22366585, 20958287, 20442263, 22324796, 23329650
- MTG1 (mitochondrial ribosome associated GTPase 1): PMID 21469340, 23200849, 23789396, 21454546, 21865666, 23662479
- MMP14 (matrix metallopeptidase 14): PMID 24032459, 23808942, 21454546, 20352235, 25020693
- LEP (leptin): PMID 21185681, 20307649, 24354396, 20005540, 24631137, 24369814
- DECR1 (2,4-dienoyl-CoA reductase 1): PMID 24184446, 21719731, 21706409, 24814704, 23308166, 20723002
- APP (amyloid beta precursor protein): PMID 20851115, 23178520, 22921837, 21757762, 23454557, 20391626
- CASQ2 (calsequestrin 2): PMID 22050625, 22860618, 22860618, 23642535, 21984545, 22020118
- SLC8A1 (solute carrier family 8 member A1): PMID 20008271, 20797603, 21193587, 21289289, 23192947, 20353795
- POLD4 (DNA polymerase delta 4, accessory subunit): PMID 24340070, 21300032, 21127260, 24768830, 20562518, 21237146
- CASP3 (caspase 3): PMID 20599724, 21593430, 23698774, 23958426, 21289289, 24566221
- FXYD1 (FXYD domain containing ion transport regulator 1): PMID 20008271, 23481579, 21193587, 22081699, 23804202, 22687629
- EGFR (epidermal growth factor receptor): PMID 24901703, 20831657, 20831657, 24566221, 21554097, 22656047
- HK1 (hexokinase 1): PMID 21952006, 23608591, 20303332, 22183728, 20959120, 20959120
- GINS1 (GINS complex subunit 1): PMID 24471918, 24631137, 24369814, 23415532, 24376378
- CBL (Cbl proto-oncogene): PMID 21751158, 20921996, 23650578, 21139071, 24256707, 21558877
- KCNE1 (potassium voltage-gated channel subfamily E regulatory subunit 1): PMID 23608591, 24184248, 22353257, 22999324, 24508724, 24508724
- KRT10 (keratin 10): PMID 23302644, 21102483, 21671900, 20694793, 24210401, 21963428
- CCN2 (cellular communication network factor 2): PMID 21706409, 23828696, 23778361, 23778361, 24117263, 22327331
- PVALB (parvalbumin): PMID 20179600, 20202704, 20145201, 23058930, 20554997
- ATP1B1 (ATPase Na+/K+ transporting subunit beta 1): PMID 20509006, 20509006, 21242164, 20303721, 20303721, 21278384
- CALCA (calcitonin related polypeptide alpha): PMID 22086007, 24566463, 23000507, 20962894, 23828696, 22074193
- PLB1 (phospholipase B1): PMID 21765055, 22960389, 20004359, 21268078, 24147149, 23481579
- ATP2A2 (ATPase sarcoplasmic/endoplasmic reticulum Ca2+ transporting 2): PMID 21242164, 23528094, 23642535, 23019214, 23808942
- ISYNA1 (inositol-3-phosphate synthase 1): PMID 24922776, 22732653, 22491677, 21572009, 21951225, 21532270
- EPHB2 (EPH receptor B2): PMID 23630346, 22336507, 20237834, 22564389, 24080366, 20562518
- AQP7 (aquaporin 7): PMID 23382902, 23529981, 23529981, 21289260, 21289260
- F7 (coagulation factor VII): PMID 23473775, 20512582, 20675715, 21193586, 23911386, 22458807
- PLIN1 (perilipin 1): PMID 20708600, 20921996, 23204327, 23204327, 19846175, 23825572
- HCN4 (hyperpolarization activated cyclic nucleotide gated potassium channel 4): PMID 21406960, 23609807, 23835270, 23335943, 24566462, 23753573
- ROCK1 (Rho associated coiled-coil containing protein kinase 1): PMID 22387061, 22916309, 22790596, 23335799, 20096281, 21454546
- TP53 (tumor protein p53): PMID 24117366, 23287463, 22179422, 23933481, 24903830
- MPO (myeloperoxidase): PMID 24790895, 24420420, 20739159, 20693123, 22741159, 23722706
- PDE3B (phosphodiesterase 3B): PMID 24248367, 21435395, 21724851, 24368730, 23415532
- ALB (albumin): PMID 22467439, 20966611, 23112422, 22730004, 24666938, 20363603
- ADCY5 (adenylate cyclase 5): PMID 21282557, 19889965, 21228062, 24646224, 23536361
- KCNJ2 (potassium inwardly rectifying channel subfamily J member 2): PMID 22160437, 20303332, 20530486, 24210401, 24035801, 23748361
- PDE1B (phosphodiesterase 1B): PMID 24904016, 23094097, 21330599, 22923058, 23220156, 20107996
- GPX1 (glutathione peroxidase 1): PMID 20119744, 20733562, 21050735, 22033422, 21469598, 22138518
- TACR2 (tachykinin receptor 2): PMID 23470280, 24646609, 20729750, 22668785, 21713996
- ADCY6 (adenylate cyclase 6): PMID 20562336, 21282557, 24147149, 22484253, 19889965, 21127130
- LIPE (lipase E, hormone sensitive type): PMID 20697416, 20708600, 21751158, 21186937, 19846175, 24719785
- ATP8A2 (ATPase phospholipid transporting 8A2): PMID 19913550, 20021515, 21327944, 23201196, 23685540, 23159416
- PPT1 (palmitoyl-protein thioesterase 1): PMID 23593933, 20096649, 22369539, 20351608, 21812529, 22062353
- NPPB (natriuretic peptide B): PMID 20873559, 23493786, 21494433, 22960454, 24344164, 22326431
- NEUROD1 (neuronal differentiation 1): PMID 19770745, 20098494, 23156720, 22128447, 20369594, 22797560
- PDE4A (phosphodiesterase 4A): PMID 24904016, 24200884, 20427672, 22933300, 21670503, 21670503
- ABCA1 (ATP binding cassette subfamily A member 1): PMID 21204255, 20562518, 22177524, 23066091, 22261351, 22776956
- F9 (coagulation factor IX): PMID 22610965, 21859963, 22171066, 21478251, 24646224
- ROS1 (ROS proto-oncogene 1, receptor tyrosine kinase): PMID 22768193, 21864918, 23828696, 22916309, 21621505
- SCN5A (sodium voltage-gated channel alpha subunit 5): PMID 20488304, 24578642, 22941212, 23570977, 20110334, 20110334
- IDE (insulin degrading enzyme): PMID 22210189, 23042947, 20299330, 20299330, 24023715, 22775214
- TRAPPC9 (trafficking protein particle complex subunit 9): PMID 20621082, 20211217, 19909738, 22364165, 24286936
- RAP1A (RAP1A, member of RAS oncogene family): PMID 20164376, 23139415, 23104882, 22144680, 21763641, 21454546
- INS (insulin): PMID 24865982, 22152781, 20193759, 22990990, 21829560, 23642535
- VEGFA (vascular endothelial growth factor A): PMID 22732653, 24303117, 21651821, 23286511, 24621648, 20715173
- ALDH7A1 (aldehyde dehydrogenase 7 family member A1): PMID 23007892, 20427672, 23094097, 21611147, 20096281, 20008267
- SLC24A3 (solute carrier family 24 member 3): PMID 24210395, 20797603, 20504316, 19744496, 20662989, 23192947
- HDAC5 (histone deacetylase 5): PMID 22581927, 23161540, 23161540, 21703532, 21703532
- ADCY8 (adenylate cyclase 8): PMID 19671067, 22457517, 20562336, 24464905, 24147149, 24184446
- ADRB3 (adrenoceptor beta 3): PMID 24175568, 23373597, 20107996, 20369594, 24591340
- PPP2CB (protein phosphatase 2 catalytic subunit beta): PMID 20154261, 21971074, 21677169, 21718298, 22458807, 24568192
- NONO (non-POU domain containing octamer binding): PMID 21293474, 21185681, 23252935, 23252935, 23252935, 23029101
- PRRT2 (proline rich transmembrane protein 2): PMID 23159577, 22324796, 24248367, 22105697, 20585956, 20723002
- BFAR (bifunctional apoptosis regulator): PMID 20098494, 23093370, 23647933, 22593095, 23373597, 24947582
- POMC (proopiomelanocortin): PMID 23325234, 22249165, 23470280, 20493841, 20493841
- HESX1 (HESX homeobox 1): PMID 23940585, 20873559, 20854827, 21404069, 23706090, 23493786
- ACKR5 (atypical chemokine receptor 5): PMID 21357373, 24037783, 24380835, 22609331, 21871511, 21691899
- KNG1 (kininogen 1): PMID 20179600, 23336051, 20154261, 21114976, 21631169, 21828281
- MMP9 (matrix metallopeptidase 9): PMID 22235812, 21355250, 21355250, 20347092, 21471716, 19909738
- SOD1 (superoxide dismutase 1): PMID 23392885, 23864885, 22375402, 21808588, 21808587, 20931756
- TBXAS1 (thromboxane A synthase 1): PMID 20543081, 24218620, 22133878, 21670503, 21632884, 23748361
- ACP2 (acid phosphatase 2, lysosomal): PMID 24211702, 21102483, 24056936, 22619251, 22364165, 21713996
- ACE (angiotensin I converting enzyme): PMID 21424707, 20125084, 19830688, 22759951, 21828333, 23308166
- IL6 (interleukin 6): PMID 24786677, 24786677, 22366585, 22944319, 21300032, 21763302
- CAV3 (caveolin 3): PMID 21111809, 20693397, 20693397, 21228062, 23884198, 25020751
- GRK2 (G protein-coupled receptor kinase 2): PMID 21951806, 22882301, 21811789, 25020882, 20576935, 24191280
- DDR2 (discoidin domain receptor tyrosine kinase 2): PMID 20599724, 23302779, 21685268, 20212138, 22882301, 20530128
- IGFBP1 (insulin like growth factor binding protein 1): PMID 21651821, 21651821, 21687707, 21550986, 22272091
- BRD1 (bromodomain containing 1): PMID 24200308, 24922776, 21536853, 23360304, 22644105, 23094097
- EDN1 (endothelin 1): PMID 20037178, 24877123, 21204255, 21204255, 20616315, 23703113
- REXO1L1P (REXO1 like 1, pseudogene): PMID 20451575, 20045540, 21695526, 22415653, 22340511, 21062537
- MMP2 (matrix metallopeptidase 2): PMID 22505122, 21212518, 23042947, 20693397, 21471716, 22947212
- CSF2RA (colony stimulating factor 2 receptor subunit alpha): PMID 20529121, 22697078, 23373597, 20107504, 22960454, 24344164
- EDNRA (endothelin receptor type A): PMID 20307649, 24135202, 20167215, 20167215, 24570113
- NDUFA5 (NADH:ubiquinone oxidoreductase subunit A5): PMID 20874686, 22490378, 24813593, 20979156, 20376586
- PRDX2 (peroxiredoxin 2): PMID 22972200, 20363896, 21947231, 20585956, 21550986, 21550986
- TAOK1 (TAO kinase 1): PMID 20097674, 25045214, 22099178, 24432369, 20100571, 24603712
- PPARG (peroxisome proliferator activated receptor gamma): PMID 19907002, 20534693, 24614810, 25020827, 21558877, 19782502
- PNPLA3 (patatin like domain 3, 1-acylglycerol-3-phosphate O-acyltransferase): PMID 24289757, 24117366, 21399654, 21914237, 21914237, 20462511
- SCD (stearoyl-CoA desaturase): PMID 21264068, 22988145, 22988145, 25020537, 23528094, 21278384
- RYR1 (ryanodine receptor 1): PMID 23473480, 23149594, 23564460, 22387372, 24210395, 24210395
- BCL2 (BCL2 apoptosis regulator): PMID 21455642, 21822950, 23698774, 22014268, 19573579, 22424324
- RNY4 (RNA, Ro60-associated Y4): PMID 24389135, 22307674, 20675715, 24340001, 24550350, 21677169
- PPP1R2 (protein phosphatase 1 regulatory inhibitor subunit 2): PMID 20675715, 23250865, 21718298, 22364165, 22364165, 23911386
- STAT3 (signal transducer and activator of transcription 3): PMID 23831126, 23630346, 20237834, 20939893, 22328203, 22705886
- CYP2C8 (cytochrome P450 family 2 subfamily C member 8): PMID 24145329, 23176298, 23176298, 23466634, 23466634
- SST (somatostatin): PMID 21438725, 21469340, 23789397, 22465343, 24947582, 20346991
- AURKB (aurora kinase B): PMID 20529121, 19945434, 20353795, 22790596, 21406683, 20307649
- RNASEH2A (ribonuclease H2 subunit A): PMID 24340070, 20979618, 20939893, 20939893, 23173261, 22179422
- LPL (lipoprotein lipase): PMID 22736897, 20534693, 21139071, 22386939, 24825971, 20467421
- HEBP1 (heme binding protein 1): PMID 23958267, 23139821, 23051850, 24903830, 24903830
- ABCC10 (ATP binding cassette subfamily C member 10): PMID 20472865, 23659604, 20042712, 23376720, 23864885, 19945434
- LDHA (lactate dehydrogenase A): PMID 21380857, 25050277, 21552790, 22350754, 23716867, 22828856
- MAPK3 (mitogen-activated protein kinase 3): PMID 22242170, 23307144, 23307144, 24366668, 24366668, 24308976
- MMVP1 (myxomatous mitral valve prolapse 1): PMID 21242250, 21971074, 22307674, 21677169, 21718298, 22364165
- IL10 (interleukin 10): PMID 20442263, 24214595, 22491677, 20303596, 20712256, 20712256
- DHFR (dihydrofolate reductase): PMID 21338323, 20945960, 21042876, 19782502, 24631137
- PDE4D (phosphodiesterase 4D): PMID 20530128, 21670503, 21611147, 23984976, 24550350, 22493261
- AQP5 (aquaporin 5): PMID 23884556, 24610966, 24610966, 24610966, 23075092, 23075092
- AQP4 (aquaporin 4): PMID 22941212, 24135202, 24135202, 22020118, 24570113
- IRF6 (interferon regulatory factor 6): PMID 22944319, 20594079, 20643814, 21338323, 20303596, 23046723
- SLC7A1 (solute carrier family 7 member 1): PMID 22021992, 19830688, 21452599, 21144717, 23678543, 24550592
- CYSLTR2 (cysteinyl leukotriene receptor 2): PMID 22242170, 23989552, 22882301, 20587416, 20616315, 21656075
- PNPLA2 (patatin like domain 2, triacylglycerol lipase): PMID 20697416, 21751158, 23204327, 24471918, 23415532
- CACNA1S (calcium voltage-gated channel subunit alpha1 S): PMID 22762736, 23279377, 24113045, 23156720, 23647933, 23647933
- DSC2 (desmocollin 2): PMID 24317267, 21452915, 23942053, 21947295, 24508799, 22851699
- CASP9 (caspase 9): PMID 23698774, 23538301, 23684599, 24117073, 24903830
- AGT (angiotensinogen): PMID 23144713, 20662989, 24877123, 20616315, 23173261, 23029101
- RAPGEF3 (Rap guanine nucleotide exchange factor 3): PMID 20973780, 25020489, 21166931, 23139415, 22103274, 22575451
- OPTN (optineurin): PMID 23161471, 20097768, 21834631, 22224036, 20587416, 24566221
- GJA1 (gap junction protein alpha 1): PMID 24852842, 23302960, 23302960, 22099020, 22683331, 20215810
- HMOX1 (heme oxygenase 1): PMID 20876213, 23958267, 24604346, 24604346, 24813593, 24813593
- SLC25A20 (solute carrier family 25 member 20): PMID 21033361, 25020413, 21870502, 20870013, 25020537, 22654741
